Halperin-Birk syndrome
Homo sapiens, Alliance of Genome Resources disease annotations

A syndrome characterized by structural brain defects, spastic quadriplegia with multiple contractures, profound developmental delay, seizures, dysmorphism, cataract, and optic nerve atrophy that has material basis in homozygous mutation in the SEC31A gene on chromosome 4q21.22.

Identifier: DOID:0070539
Synonyms: HLBKS; NEDSOSB; neurodevelopmental disorder with spastic quadriplegia, optic atrophy, seizures, and structural brain anomalies; SEC31A-RELATED CONDITION
Parent terms: is a autosomal recessive disease; is a spastic quadriplegic cerebral palsy; is a epilepsy; is a syndrome; is a optic atrophy; is a Neurodevelopmental Disorders
Evidence codes: IAGP association of genotype and phenotype; IEA electronic annotation

Associated genes (2):
- SEC31A (SEC31 homolog A, COPII component): implicated via orthology, IEA based on Sec31 (Dme) | implicated, IAGP
- SEC31B (SEC31 homolog B, COPII component): implicated via orthology, IEA based on Sec31 (Dme)
